Compounds and their targets, Probes & Drugs
Organism: Homo sapiens
Each line gives the genes, then the name.

BLM (biochemical pActivity 8.1); NPSR1 (biochemical pActivity 5.3); KDM4E (biochemical pActivity 5.0) -> trans-Urocanic Acid
BLM (biochemical pActivity 8.49); PMP22 (biochemical pActivity 4.02) -> Epibestatin
BLM (biochemical pActivity 8.55) -> THEOPHYLLINE
BLM (biochemical pActivity 8.55); LMNA (biochemical pActivity 5.25); AMPC (biochemical pActivity 4.35) -> WAY-268041
BLM (biochemical pActivity 8.55); NFO (biochemical pActivity 6.05) -> L-Cycloserine
BLM (biochemical pActivity 8.6) -> IPRATROPIUM BROMIDE
BLM (biochemical pActivity 8.6); LMNA (biochemical pActivity 5.25); PMP22 (biochemical pActivity 4.32) -> PD002824
BLM (biochemical pActivity 9.0); CYP1A2 (biochemical pActivity 4.9) -> Etamivan
BLM (cellular pActivity 5.85) -> PD 145305
BLM (inhibitor; biochemical pActivity 5.66) -> compound 2 [PMID: 33647232]
BLM (inhibitor; biochemical pActivity 5.87) -> BLM-IN-2
BLM (inhibitor; biochemical pActivity 6.12; cellular pActivity 5.85) -> compound 9h [PMID: 32697083]
BLVRB (biochemical pActivity 5.87) -> Phloxine B
BLVRB (biochemical pActivity 7.15) -> olsalazine
BMI1 (inhibitor) -> UNESBULIN
BMP1 (biochemical pActivity 6.39) -> PD129805
BMP1 (inhibitor; biochemical pActivity 6.7) -> PMID11934595C2
BMPR2 (biochemical pActivity 6.69); GSK3B (cellular pActivity 5.06); GSK3A (cellular pActivity 4.96) -> BMPR2-IN-1 (TFA)
BMPR2 (inhibitor; biochemical pActivity 8.55; cellular pActivity 5.16) -> CDD-1653
BMX (cellular pActivity 5.07); EGFR (cellular pActivity 4.93); BTK (covalent; biochemical pActivity 8.14; cellular pActivity 8.14) -> PD224929
BMX (cellular pActivity 5.43); BTK (covalent; biochemical pActivity 7.71; cellular pActivity 7.71) -> PD224921
BMX (cellular pActivity 6.04); EGFR (cellular pActivity 4.78); BTK (covalent; biochemical pActivity 7.79; cellular pActivity 7.79) -> PD224933
BMX (covalent) -> PD136992
BMX (covalent; biochemical pActivity 5.26; cellular pActivity 5.64) -> PD136952
BMX (covalent; biochemical pActivity 5.29; cellular pActivity 5.99) -> PD136959
BMX (covalent; biochemical pActivity 5.34; cellular pActivity 5.08) -> PD136983
BMX (covalent; biochemical pActivity 5.4; cellular pActivity 5.6) -> PD136968
BMX (covalent; biochemical pActivity 5.52; cellular pActivity 6.19) -> PD136989
BMX (covalent; biochemical pActivity 5.54; cellular pActivity 6.17) -> PD136954
BMX (covalent; biochemical pActivity 5.55; cellular pActivity 5.23) -> PD136978
BMX (covalent; biochemical pActivity 5.59; cellular pActivity 5.97) -> PD136987
BMX (covalent; biochemical pActivity 5.61; cellular pActivity 5.91) -> PD136974
BMX (covalent; biochemical pActivity 5.61; cellular pActivity 5.96) -> PD136971
BMX (covalent; biochemical pActivity 5.62) -> PD136972
BMX (covalent; biochemical pActivity 5.62; cellular pActivity 5.22) -> PD136981
BMX (covalent; biochemical pActivity 5.81; cellular pActivity 5.97) -> PD136965
BMX (covalent; biochemical pActivity 5.81; cellular pActivity 6.11) -> PD136975
BMX (covalent; biochemical pActivity 5.89; cellular pActivity 5.52) -> PD136986
BMX (covalent; biochemical pActivity 5.9) -> PD136964
BMX (covalent; biochemical pActivity 5.94; cellular pActivity 6.16) -> PD136977
